periclinal cell division
Arabidopsis thaliana, Gene Ontology annotations

A cell division process where the division plane is parallel to the surface of the organ. It creates a new cell layer or cell file.

Identifier: GO:0090511
Parent terms: is a cell division
Aspect: biological process
Evidence codes: IMP mutant phenotype

Genes annotated directly (1):
- AT3G56370 (Leucine-rich repeat protein kinase family protein): involved in, IMP PMID:39140752
